vch neuron
Drosophila melanogaster, Alliance of Genome Resources curated wild-type expression

Sensory neuron that innervates a ventral chordotonal organ of the larval abdomen or thorax.

Identifier: FBbt:00002039
Parent terms: is a larval segmental nerve sensory neuron; is a larval chordotonal neuron
Child terms with annotated genes: vch1 neuron (4); abdominal vch neuron (4); vch2 neuron (4)

Genes expressed here (3):
- Dnaaf3 (Dynein axonemal assembly factor 3): (embryonic stage, in situ reporter) PMID:34553759
- nan (nanchung): (embryonic stage 16, in situ reporter) PMID:12819662
- Rfx (Rfx): (embryonic stage 16, RNA in situ) PMID:10767550

Further genes annotated to more specific terms (4):
fd3F, iav, nompC, Root
